Organism: Drosophila melanogaster
Source: Alliance of Genome Resources disease annotations
Evidence codes: IEA electronic annotation

Associated genes (1):
- tin (tinman): implicated via orthology, IEA based on Nkx2-5 (Mmu)

Disease: atrial heart septal defect 7
An atrial heart septal defect that has material basis in heterozygous mutation in the NKX2-5 gene on chromosome 5q35.
Identifier: DOID:0110112
Synonyms: ASD7; ASD with or without atrioventricular conduction defects; ATRIAL SEPTAL DEFECT 7; ATRIAL SEPTAL DEFECT 7 WITH OR WITHOUT ATRIOVENTRICULAR CONDUCTION DEFECTS; atrial septal defect 7, with or without AV conduction defects; atrial septal defect-atrioventricular conduction defects syndrome
Parent terms: is a autosomal dominant disease; is a atrioventricular block; is a atrial heart septal defect; is a Atrial Septal Defect with Atrioventricular Conduction Defects
